Organism: Homo sapiens
Source: Enrichr library GO Biological Process 2026
Set type: genes annotated to a Gene Ontology biological process
Resource: http://www.geneontology.org/

Genes (9):
- SIX2 (SIX homeobox 2)
- GJA1 (gap junction protein alpha 1)
- BTBD7 (BTB domain containing 7)
- CXCL10 (C-X-C motif chemokine ligand 10)
- FOXP1 (forkhead box P1)
- ADAMTS12 (ADAM metallopeptidase with thrombospondin type 1 motif 12)
- MMRN2 (multimerin 2)
- RNF207 (ring finger protein 207)
- FGF1 (fibroblast growth factor 1)

Gene set: Regulation of Morphogenesis of an Epithelium (GO:1905330)
